Organism: Homo sapiens
Source: miEAA, HMDD precursor

microRNAs (1):
- hsa-mir-21

microRNA set: Granular Corneal Dystrophy
